Gene set: PMC3104012__F1
Species: Homo sapiens
Database: Harmonizome dataset PFOCR Pathway Figure Associations 2024
Description: Summary of the common pathways underlying neurodegenerative diseases and cancer that are mediated by miRNAs (Pathway Figure Optical Character Recognition, )
Study: PMC3104012
Link: https://pfocr.wikipathways.org/figures/PMC3104012__F1.html
Set type: pathway
Association: protein-pathway associations extracted from figures in published literature
Measurement: association by literature curation

Genes (15):
- APP (amyloid beta precursor protein)
- ATM (ATM serine/threonine kinase)
- BACE1 (beta-secretase 1)
- BCL2L2 (BCL2 like 2)
- BRMS1 (BRMS1 transcriptional repressor and anoikis regulator)
- CASP3 (caspase 3)
- CDK6 (cyclin dependent kinase 6)
- DNMT3A (DNA methyltransferase 3 alpha)
- DNMT3B (DNA methyltransferase 3 beta)
- FSCN1 (fascin actin-bundling protein 1)
- MCL1 (MCL1 apoptosis regulator, BCL2 family member)
- MYC (MYC proto-oncogene, bHLH transcription factor)
- NAV3 (neuron navigator 3)
- PITX3 (paired like homeodomain 3)
- PTEN (phosphatase and tensin homolog)
